# Ksr1 complex (Ksr1, Mek, 14-3-3), unstimulated (mouse)

Organism: Mus musculus
Source: Enrichr library CORUM
Set type: subunits of a protein complex or assembly
Resource: http://mips.helmholtz-muenchen.de/genre/proj/corum/

Genes (10):
Gm2423, Gm4202, Gm7850, Ksr1, Map2k1, Map2k2, Ywhab, Ywhae, Ywhag, Ywhah
